Organism: Homo sapiens
Source: Enrichr library UK Biobank GWAS v1
Set type: genes mapped to variants associated with a trait
Resource: https://www.ukbiobank.ac.uk/tag/gwas/

Genes (67):
- WDR82 (WD repeat domain 82)
- TAFA1 (TAFA chemokine like family member 1)
- NT5C2 (5'-nucleotidase, cytosolic II)
- YPEL4 (yippee like 4)
- EP300 (EP300 lysine acetyltransferase)
- TXNL1 (thioredoxin like 1)
- TNKS (tankyrase)
- TNXB (tenascin XB)
- GABRG2 (gamma-aminobutyric acid type A receptor subunit gamma2)
- HLA-B (major histocompatibility complex, class I, B)
- CRB1 (crumbs cell polarity complex component 1)
- PRSS12 (serine protease 12)
- LINGO1 (leucine rich repeat and Ig domain containing 1)
- FAM76B (family with sequence similarity 76 member B)
- ZNF804B (zinc finger protein 804B)
- KLF11 (KLF transcription factor 11)
- TCF4 (transcription factor 4)
- CADM2 (cell adhesion molecule 2)
- SPIN2A (spindlin family member 2A)
- STIMATE (STIM activating enhancer)
- CAMTA1 (calmodulin binding transcription activator 1)
- DENND1B (DENN domain containing 1B)
- PRSS36 (serine protease 36)
- PAX6 (paired box 6)
- RABEPK (Rab9 effector protein with kelch motifs)
- STAG1 (STAG1 cohesin complex component)
- TACR3 (tachykinin receptor 3)
- HIVEP1 (HIVEP zinc finger 1)
- MACIR (macrophage immunometabolism regulator)
- SFMBT1 (Scm like with four mbt domains 1)
- CRHR1 (corticotropin releasing hormone receptor 1)
- ERI1 (exoribonuclease 1)
- CELF4 (CUGBP Elav-like family member 4)
- PRKCA (protein kinase C alpha)
- GRID2 (glutamate ionotropic receptor delta type subunit 2)
- SNX2 (sorting nexin 2)
- SND1 (staphylococcal nuclease and tudor domain containing 1)
- NSF (N-ethylmaleimide sensitive factor, vesicle fusing ATPase)
- SNX19 (sorting nexin 19)
- STAB1 (stabilin 1)
- PTCH1 (patched 1)
- HLA-DQB1 (major histocompatibility complex, class II, DQ beta 1)
- PTPRD (protein tyrosine phosphatase receptor type D)
- AS3MT (arsenite methyltransferase)
- BDNF (brain derived neurotrophic factor)
- XKR6 (XK related 6)
- MSRA (methionine sulfoxide reductase A)
- CACNA1E (calcium voltage-gated channel subunit alpha1 E)
- B3GALT1 (beta-1,3-galactosyltransferase 1)
- BLK (BLK proto-oncogene, Src family tyrosine kinase)
- CXXC4 (CXXC finger protein 4)
- CREB5 (cAMP responsive element binding protein 5)
- KANSL1 (KAT8 regulatory NSL complex subunit 1)
- ARPP21 (cAMP regulated phosphoprotein 21)
- TAC1 (tachykinin precursor 1)
- MAT2B (methionine adenosyltransferase 2 non-catalytic beta subunit)
- MFHAS1 (multifunctional ROCO family signaling regulator 1)
- RBFOX1 (RNA binding fox-1 homolog 1)
- FCF1 (FCF1 rRNA-processing protein)
- MYO1H (myosin IH)
- SATB2 (SATB homeobox 2)
- ATF6B (activating transcription factor 6 beta)
- MC4R (melanocortin 4 receptor)
- SEC23B (SEC23 homolog B, COPII component)
- GNAT1 (G protein subunit alpha transducin 1)
- C1GALT1 (core 1 synthase, glycoprotein-N-acetylgalactosamine 3-beta-galactosyltransferase 1)
- GLIS3 (GLIS family zinc finger 3)

Gene set: Worrier/anxious feelings 1980
